# epithelial cell migration

Organism: Rattus norvegicus
Source: Gene Ontology annotations
Aspect: biological process
Evidence codes: IEA electronic annotation; ISO sequence orthology; ISS sequence or structural similarity

The orderly movement of an epithelial cell from one site to another, often during the development of a multicellular organism.

Genes annotated directly (7):
- Pkn3 (protein kinase N3): involved in, IEA; ISO
- Smad4 (SMAD family member 4): involved in, IEA; ISO
- Ocln (occludin): involved in, ISO
- Nanos1 (nanos C2HC-type zinc finger 1): involved in, ISO
- Pkn2 (protein kinase N2): involved in, ISS; ISO
- Pkn1 (protein kinase N1): involved in, ISS; ISO
- Fat2 (FAT atypical cadherin 2): involved in, ISS; ISO

Further genes annotated to more specific terms (19):
- Actn4 (actinin alpha 4)
- Anln (anillin, actin binding protein)
- Arsb (arylsulfatase B)
- Daam2 (dishevelled associated activator of morphogenesis 2)
- Fermt1 (FERM domain containing kindlin 1)
- Kank1 (KN motif and ankyrin repeat domains 1)
- Kank2 (KN motif and ankyrin repeat domains 2)
- Kit (KIT proto-oncogene receptor tyrosine kinase)
- Krt16 (keratin 16)
- Krt2 (keratin 2)
- Lrg1 (leucine-rich alpha-2-glycoprotein 1)
- Ltb4r2 (leukotriene B4 receptor 2)
- Ppard (peroxisome proliferator-activated receptor delta)
- Ptpn11 (protein tyrosine phosphatase, non-receptor type 11)
- Rock1 (Rho-associated coiled-coil containing protein kinase 1)
- Tesk1 (testis associated actin remodelling kinase 1)
- Tmigd1 (transmembrane and immunoglobulin domain containing 1)
- Wdpcp (WD repeat containing planar cell polarity effector)
- Zeb2 (zinc finger E-box binding homeobox 2)

Identifier: GO:0010631
Parent terms: is a ameboidal-type cell migration; part of epithelium migration
Child terms with annotated genes: keratinocyte migration (6); intestinal epithelial cell migration (3); podocyte cell migration (8); melanocyte migration (2)
